# amyloid-beta binding (GO:0001540)

Organism: Danio rerio
Source: FishEnrichr library GO Molecular Function 2018
Set type: genes annotated to a Gene Ontology molecular function

Genes (16):
apba1a, itgb2, apba1b, si:ch73-40i7, apbb3, apoea, apoeb, apba2b, itm2ca, itm2bb, apbb1, itm2cb, bace2, itm2ba, apbb2b, apba2a
